tetrahydrofolylpolyglutamate metabolic process
Gallus gallus, Gene Ontology annotations

The chemical reactions and pathways involving tetrahydrofolylpolyglutamate, a folate derivative comprising tetrahydrofolate attached to a chain of glutamate residues.

Identifier: GO:0046900
Synonyms: tetrahydrofolyl-[Glu](n) metabolic process; tetrahydrofolyl-[Glu](n) metabolism; tetrahydrofolylpolyglutamate metabolism
Parent terms: is a folic acid-containing compound metabolic process
Child terms with annotated genes: tetrahydrofolylpolyglutamate biosynthetic process (1)
Aspect: biological process
Evidence codes: IBA biological aspect of ancestor

Genes annotated directly (1):
- GGH (gamma-glutamyl hydrolase): involved in, IBA

Further genes annotated to more specific terms (1):
- FPGS (folylpolyglutamate synthase)
